cellular response to L-leucine
Homo sapiens, Gene Ontology annotations

Any process that results in a change in state or activity of a cell (in terms of movement, secretion, enzyme production, gene expression, etc.) as a result of a L-leucine stimulus.

Identifier: GO:0071233
Parent terms: is a response to L-leucine; is a cellular response to amino acid stimulus; is a cellular response to nitrogen compound; is a cellular response to oxygen-containing compound
Aspect: biological process
Evidence codes: IBA biological aspect of ancestor; IDA direct assay; IEA electronic annotation; IMP mutant phenotype

Genes annotated directly (13):
- EP300 (EP300 lysine acetyltransferase): involved in, IDA PMID:30197302; IDA PMID:32561715
- HNF1A (HNF1 homeobox A): involved in, IEA
- KLHL22 (kelch like family member 22): involved in, IMP PMID:29769719
- LARS1 (leucyl-tRNA synthetase 1): involved in, IMP PMID:22424946
- MTOR (mechanistic target of rapamycin kinase): involved in, IDA PMID:22424946
- RPTOR (regulatory associated protein of MTOR complex 1): involved in, IDA PMID:22424946
- RRAGD (Ras related GTP binding D): involved in, IMP PMID:22424946
- SESN1 (sestrin 1): involved in, IBA
- SESN2 (sestrin 2): involved in, IDA PMID:26449471; IMP PMID:26586190; IBA
- SESN3 (sestrin 3): involved in, IBA
- STAMBPL1 (STAM binding protein like 1): involved in, IDA PMID:35114100
- UBR1 (ubiquitin protein ligase E3 component n-recognin 1): involved in, IDA PMID:20298436; IEA
- UBR2 (ubiquitin protein ligase E3 component n-recognin 2): involved in, IDA PMID:20298436; IEA
